Organism: Homo sapiens
Source: GenCC gene-disease validity submissions

Genes (1):
- BHLHA9 (basic helix-loop-helix family member a9): limited (unknown, Ambry Genetics)

Disease: split-hand/foot malformation with long bone deficiency 1
Identifier: MONDO:0007332
